PD228252
Homo sapiens, Probes & Drugs

Targets (15):
- ALDH1A1 (aldehyde dehydrogenase 1 family member A1): biochemical pActivity 5.9
- APEX1 (apurinic/apyrimidinic endodeoxyribonuclease 1): biochemical pActivity 4.55
- BLM (BLM RecQ like helicase): biochemical pActivity 4.4
- FBXO3 (F-box protein 3): biochemical pActivity 5.2
- FFP: biochemical pActivity 5.5
- KDM4E (lysine demethylase 4E): biochemical pActivity 4.6
- KMT2A (lysine methyltransferase 2A): biochemical pActivity 4.85
- L3MBTL1 (L3MBTL histone methyl-lysine binding protein 1): biochemical pActivity 4.6
- MAPT (microtubule associated protein tau): biochemical pActivity 4.45
- MEN1 (menin 1): biochemical pActivity 4.85
- PKM (pyruvate kinase M1/2): biochemical pActivity 5.4
- POLB (DNA polymerase beta): biochemical pActivity 5.1
- RECQL (RecQ like helicase): biochemical pActivity 4.5
- TDP1 (tyrosyl-DNA phosphodiesterase 1): biochemical pActivity 5.4
- TGR: biochemical pActivity 4.95
